Relations of Homo sapiens MED15 in curated interaction databases, through Pathway Commons

MED15 interacts with ACAD11 (BioGRID) [PMID 24981860]; ACAD8 (HPRD) [PMID 10235267]; ALDH8A1 (BioGRID) [PMID 26186194]; APEX1 (BioGRID) [PMID 28986522]; AR (IntAct/BioGRID) [PMID 33640491]; ATG16L1 (BioGRID) [PMID 30196744]; ATP5F1C (IntAct/BioGRID/HPRD) [PMID 16169070]; ATXN1 (IntAct/BioGRID/HPRD) [PMID 16713569, 32814053]; BRD3 (BioGRID) [PMID 30554943]; BRD4 (DIP/BioGRID) [PMID 20098423, 30554943, 32416067]; CCL3 (BioGRID) [PMID 33961781]; CCNC (IntAct/DIP/BioGRID) [PMID 20098423, 24981860, 26186194, 28514442, 33961781]; CCNH (IntAct) [PMID 33707221]; CCNT1 (DIP) [PMID 20098423]; CDK11B (HPRD) [PMID 15175163]; CDK19 (IntAct/BioGRID) [PMID 15175163, 23602568, 23749998, 24981860, 26186194, 32707033 and 1 more]; CDK7 (IntAct) [PMID 33707221]; CDK8 (IntAct/DIP/BioGRID/HPRD) [PMID 14657022, 15175163, 16799563, 18418385, 20098423, 20720539 and 9 more]; CDK9 (DIP) [PMID 20098423]; CHEK1 (BioGRID) [PMID 22939629]; CREBBP (DIP) [PMID 16799563]; CTBP1 (IntAct) [PMID 35016035]; CTDP1 (BioGRID) [PMID 16239144]; CTDSPL2 (IntAct/BioGRID) [PMID 26496610]; CUL3 (BioGRID) [PMID 35563538].
MED15 interacts with DCAF4 (BioGRID) [PMID 30945288]; DTX2 (BioGRID) [PMID 35198878]; EPAS1 (BioGRID) [PMID 23275444]; ERCC2 (IntAct) [PMID 33707221]; ERCC3 (IntAct) [PMID 33707221]; ESR1 (IntAct/BioGRID) [PMID 31527615]; ESR2 (BioGRID) [PMID 29509190]; EWSR1 (BioGRID) [PMID 24999758]; FBXL19 (BioGRID) [PMID 33961781]; FBXW7 (BioGRID) [PMID 23322298]; FHL3 (IntAct/BioGRID/HPRD) [PMID 16189514]; GTF2A1 (IntAct) [PMID 33707221]; GTF2A2 (IntAct) [PMID 33707221]; GTF2B (IntAct) [PMID 33707221]; GTF2E1 (IntAct) [PMID 33707221]; GTF2E2 (IntAct) [PMID 33707221]; GTF2F1 (IntAct) [PMID 33707221]; GTF2F2 (IntAct) [PMID 33707221]; GTF2H1 (IntAct) [PMID 33707221]; GTF2H2 (IntAct) [PMID 33707221]; GTF2H3 (IntAct) [PMID 33707221]; GTF2H4 (IntAct) [PMID 33707221]; GTF2H5 (IntAct) [PMID 33707221]; HIF1A (IntAct/BioGRID) [PMID 23746844]; HNF4A (BIND) [PMID 14988562].
MED15 interacts with HNRNPD (BioGRID) [PMID 26318153]; HTT (IntAct) [PMID 17500595, 32814053]; IGBP1 (BioGRID) [PMID 22939629]; KAT2A (IntAct) [PMID 18418385]; KLF15 (IntAct/BioGRID) [PMID 35140242]; MED1 (IntAct/DIP/BioGRID/HPRD) [PMID 10235267, 14657022, 15175163, 15989967, 16799563, 18418385 and 7 more]; MED10 (IntAct/BioGRID) [PMID 15175163, 15989967, 24882805, 24981860, 26344197, 33707221 and 1 more]; MED11 (IntAct/BioGRID/HPRD) [PMID 15175163, 24882805, 24981860, 26344197, 33707221, 35271311]; MED12 (IntAct/DIP/BioGRID/HPRD) [PMID 10235267, 14657022, 15175163, 20098423, 20133760, 24981860 and 2 more]; MED12L (BioGRID) [PMID 24981860]; MED13 (IntAct/DIP/BioGRID/HPRD) [PMID 10235267, 14657022, 15175163, 20098423, 24981860, 29568061]; MED13L (IntAct/BioGRID) [PMID 15175163, 24981860]; MED14 (IntAct/DIP/BioGRID/HPRD) [PMID 10235267, 14657022, 15175163, 18418385, 20098423, 24882805 and 4 more]; MED16 (IntAct/DIP/BioGRID/HPRD) [PMID 14657022, 15175163, 20098423, 24882805, 24981860, 26344197 and 1 more]; MED17 (IntAct/DIP/BioGRID/HPRD) [PMID 14657022, 15175163, 20098423, 24882805, 24981860, 26344197 and 2 more]; MED18 (IntAct/BioGRID/HPRD) [PMID 15175163, 20133760, 24882805, 24981860, 26344197, 28514442 and 2 more]; MED19 (IntAct/BioGRID/HPRD) [PMID 15175163, 21729782, 24882805, 24981860, 26186194, 28514442 and 3 more]; MED20 (IntAct/BioGRID/HPRD) [PMID 15175163, 24882805, 24981860, 25281560, 26344197, 33707221 and 1 more]; MED21 (IntAct/BioGRID/HPRD) [PMID 15175163, 24882805, 24981860, 28514442, 33707221, 33961781]; MED22 (IntAct/BioGRID/HPRD) [PMID 15175163, 24882805, 24981860, 33707221, 33961781]; MED23 (IntAct/DIP/BioGRID/HPRD) [PMID 10235267, 14657022, 15175163, 18418385, 20098423, 24882805 and 4 more]; MED24 (IntAct/DIP/BioGRID/HPRD) [PMID 15175163, 20098423, 24882805, 24981860, 26344197, 33707221 and 1 more]; MED25 (IntAct/DIP/BioGRID/HPRD) [PMID 10235267, 14657022, 14983011, 15175163, 20098423, 24882805 and 1 more]; MED26 (IntAct/DIP/BioGRID/HPRD) [PMID 14657022, 15175163, 20098423, 21729782, 24882805, 24981860]; MED27 (IntAct/BioGRID) [PMID 15175163, 24882805, 24981860, 26344197, 33707221, 35271311].
MED15 interacts with MED28 (IntAct/BioGRID/HPRD) [PMID 15175163, 20133760, 24882805, 24981860, 33707221, 33961781 and 1 more]; MED29 (IntAct/BioGRID/HPRD) [PMID 15175163, 24882805, 24981860, 26344197, 33707221, 33961781 and 1 more]; MED30 (IntAct/BioGRID/HPRD) [PMID 15175163, 24882805, 24981860, 33707221]; MED31 (IntAct/BioGRID/HPRD) [PMID 15175163, 24882805, 24981860, 33707221, 35271311]; MED4 (IntAct/BioGRID/HPRD) [PMID 15175163, 24882805, 24981860, 25281560, 26344197, 33707221 and 2 more]; MED6 (IntAct/DIP/BioGRID/HPRD) [PMID 10235267, 14657022, 14983011, 15175163, 16799563, 24882805 and 3 more]; MED7 (IntAct/BioGRID/HPRD) [PMID 14657022, 15175163, 24882805, 24981860, 26186194, 28514442 and 2 more]; MED8 (IntAct/BioGRID/HPRD) [PMID 10235267, 15175163, 24882805, 24981860, 26344197, 33707221]; MED9 (IntAct/BioGRID/HPRD) [PMID 15175163, 24882805, 24981860, 27684187, 33707221, 35271311]; MICU1 (HPRD) [PMID 10235267]; MLLT6 (IntAct/BioGRID/HPRD) [PMID 16189514]; MNAT1 (IntAct) [PMID 33707221]; MYO1C (IntAct/BioGRID) [PMID 26496610]; NCOA6 (BioGRID) [PMID 22939629]; NFIA (IntAct/BioGRID) [PMID 35140242]; NR1I3 (BioGRID) [PMID 26186194]; NR3C1 (BioGRID) [PMID 31182584]; NUP35 (BioGRID) [PMID 32344865]; PCNA (IntAct) [PMID 26030842]; PLSCR1 (IntAct/BioGRID/HPRD) [PMID 16189514]; PML (BioGRID) [PMID 34795231]; POLR2A (IntAct) [PMID 33707221]; POLR2B (IntAct) [PMID 33707221]; POLR2C (IntAct) [PMID 33707221]; POLR2D (IntAct) [PMID 33707221].
MED15 interacts with POLR2E (IntAct) [PMID 33707221]; POLR2F (IntAct/BioGRID) [PMID 26496610, 33707221]; POLR2G (IntAct/BioGRID) [PMID 26496610, 33707221]; POLR2H (IntAct) [PMID 33707221]; POLR2I (IntAct) [PMID 33707221]; POLR2J (IntAct) [PMID 33707221]; POLR2K (IntAct) [PMID 33707221]; POLR2L (IntAct) [PMID 33707221]; QKI (BioGRID) [PMID 20133760]; RAF1 (IntAct) [PMID 37045861]; RELA (BioGRID) [PMID 10235267]; RIN3 (IntAct/BioGRID) [PMID 32552912]; RPAP2 (BioGRID) [PMID 24981860]; RPS27A (HPRD) [PMID 16904669]; SEC24C (BioGRID) [PMID 22939629]; SMAD1 (IntAct/BioGRID) [PMID 12167862]; SMAD2 (IntAct/BioGRID/HPRD) [PMID 12167862, 27703004]; SMAD3 (IntAct/BioGRID/HPRD) [PMID 12167862]; SMAD4 (IntAct) [PMID 12167862]; SREBF1 (IntAct/DIP/BioGRID) [PMID 10235267, 11834832, 16799563, 18385733, 20534441]; SREBF2 (IntAct/DIP) [PMID 16799563]; TACC2 (HPRD) [PMID 15175163]; TADA2A (BioGRID) [PMID 20508642]; TBP (IntAct) [PMID 33707221]; TCL1B (BioGRID) [PMID 26186194].
MED15 interacts with TIPARP (BioGRID) [PMID 35439318]; TLE3 (BioGRID) [PMID 37689310]; TOP2B (BioGRID) [PMID 35271311]; TP53BP1 (IntAct/BioGRID) [PMID 29656893]; TP73 (BioGRID) [PMID 25893286]; TRIM11 (IntAct/BioGRID/HPRD) [PMID 16904669, 29581427, 32382014]; TRIM67 (BioGRID) [PMID 36215168]; TRIP4 (BioGRID) [PMID 20133760]; TRRAP (IntAct/BioGRID) [PMID 18418385]; UBA52 (HPRD) [PMID 16904669]; UBAP2L (BioGRID) [PMID 22939629]; UBB (HPRD) [PMID 16904669]; UBC (IntAct/HPRD) [PMID 16904669]; UBE2N (IntAct/BioGRID) [PMID 27173435]; VCP (BioGRID) [PMID 29540532]; ZC3H13 (BioGRID) [PMID 20133760]; ZRANB1 (BioGRID) [PMID 35944360].
MED15 is in a complex with ACAD8 (CORUM) [PMID 10235267]; CCNC (CORUM) [PMID 11834832, 15175163]; CDK19 (CORUM) [PMID 15175163]; CDK8 (CORUM) [PMID 11834832, 14657022, 15175163]; MED1 (IntAct/CORUM) [PMID 10235267, 11834832, 14576168, 14657022, 14681455, 15175163 and 1 more]; MED10 (IntAct/CORUM) [PMID 14576168, 14681455, 15175163, 35725906]; MED11 (IntAct/CORUM) [PMID 14576168, 14681455, 15175163, 35725906]; MED12 (CORUM) [PMID 10235267, 11834832, 14657022, 15175163]; MED13 (CORUM) [PMID 10235267, 11834832, 14576168, 14657022, 15175163]; MED13L (CORUM) [PMID 14576168, 15175163]; MED14 (IntAct/CORUM) [PMID 10235267, 11834832, 14576168, 14657022, 14681455, 15175162 and 2 more]; MED16 (IntAct/CORUM) [PMID 14576168, 14657022, 14681455, 15175162, 15175163, 35725906]; MED17 (IntAct/CORUM) [PMID 10235267, 11834832, 14576168, 14657022, 14681455, 15175162 and 2 more]; MED18 (IntAct/CORUM) [PMID 14576168, 14681455, 15175162, 15175163, 35725906]; MED19 (IntAct/CORUM) [PMID 14576168, 14681455, 15175163, 35725906]; MED20 (IntAct/CORUM) [PMID 14576168, 14681455, 15175163, 35725906]; MED21 (IntAct/CORUM) [PMID 11834832, 14576168, 14681455, 15175163, 35725906]; MED22 (IntAct/CORUM) [PMID 14576168, 14681455, 15175163, 35725906]; MED23 (IntAct/CORUM) [PMID 10235267, 11834832, 14576168, 14657022, 14681455, 15175162 and 2 more]; MED24 (IntAct/CORUM) [PMID 10235267, 11834832, 14576168, 14681455, 15175162, 15175163 and 1 more]; MED25 (IntAct/CORUM) [PMID 10235267, 11834832, 14576168, 14657022, 14681455, 15175163 and 1 more]; MED26 (IntAct/CORUM) [PMID 10235267, 11834832, 14576168, 14657022, 14681455, 15175163 and 1 more]; MED27 (IntAct/CORUM) [PMID 14576168, 14681455, 15175163, 35725906]; MED28 (IntAct/CORUM) [PMID 14681455, 15175163, 35725906]; MED29 (IntAct/CORUM) [PMID 14576168, 14681455, 15175163, 35725906].
MED15 is in a complex with MED30 (IntAct/CORUM) [PMID 14576168, 14681455, 15175163, 35725906]; MED31 (IntAct/CORUM) [PMID 14576168, 14681455, 15175163, 35725906]; MED4 (IntAct/CORUM) [PMID 10235267, 14576168, 14681455, 15175162, 15175163, 35725906]; MED6 (IntAct/CORUM) [PMID 10235267, 11834832, 14576168, 14657022, 14681455, 15175162 and 2 more]; MED7 (IntAct/CORUM) [PMID 10235267, 11834832, 14576168, 14657022, 14681455, 15175162 and 2 more]; MED8 (IntAct/CORUM) [PMID 10235267, 14576168, 14681455, 15175163, 35725906]; MED9 (IntAct/CORUM) [PMID 14681455, 15175163, 35725906]; OPA1 (CORUM) [PMID 14576168]; WWTR1 (CORUM) [PMID 18568018].